Gene set: cytosolic proteasome complex (GO:0031597)
Species: Caenorhabditis elegans
Database: WormEnrichr library GO Cellular Component 2018
Set type: genes annotated to a Gene Ontology cellular component

Genes (10):
rpt-1, C10G11.8, rpn-2, rpt-4, rpt-2, rpn-1, rpt-5, rpt-6, F56F11.4, rpt-3
